Organism: Bos taurus
Source: Gene Ontology annotations
Aspect: biological process
Evidence codes: IBA biological aspect of ancestor; IEA electronic annotation

Genes annotated directly (2):
- NAF1: involved in, IEA
- SHQ1: involved in, IEA; IBA

GO term: box H/ACA snoRNP assembly
The aggregation, arrangement and bonding together of proteins and a box H/ACA snoRNA to form a box H/ACA small nucleolar ribonucleoprotein (snoRNP) complex.
Identifier: GO:0000493
Synonyms: box H/ACA small nucleolar ribonucleoprotein complex assembly
Parent terms: is a small nucleolar ribonucleoprotein complex assembly
